# Epha4

Organism: Mus musculus
Source: miEAA, NPInter mature

microRNAs (53):
- mmu-miR-105
- mmu-miR-106a-5p
- mmu-miR-106b-3p
- mmu-miR-128-3p
- mmu-miR-130a-3p
- mmu-miR-130b-3p
- mmu-miR-138-5p
- mmu-miR-140-3p
- mmu-miR-145a-3p
- mmu-miR-148a-3p
- mmu-miR-148b-3p
- mmu-miR-152-3p
- mmu-miR-153-3p
- mmu-miR-17-3p
- mmu-miR-181a-5p
- mmu-miR-181b-5p
- mmu-miR-181c-5p
- mmu-miR-181d-5p
- mmu-miR-1949
- mmu-miR-1961
- mmu-miR-1968-5p
- mmu-miR-1971
- mmu-miR-205-5p
- mmu-miR-20a-3p
- mmu-miR-20b-3p
- mmu-miR-22-3p
- mmu-miR-223-3p
- mmu-miR-291b-3p
- mmu-miR-301a-3p
- mmu-miR-301b-3p
- mmu-miR-374b-3p
- mmu-miR-448-3p
- mmu-miR-467a-3p
- mmu-miR-467b-3p
- mmu-miR-467d-3p
- mmu-miR-467e-3p
- mmu-miR-497b
- mmu-miR-511-5p
- mmu-miR-532-3p
- mmu-miR-539-3p
- mmu-miR-6339
- mmu-miR-6383
- mmu-miR-6386
- mmu-miR-669h-3p
- mmu-miR-669m-3p
- mmu-miR-670-3p
- mmu-miR-674-3p
- mmu-miR-684
- mmu-miR-709
- mmu-miR-721
- mmu-miR-7a-1-3p
- mmu-miR-93-3p
- mmu-miR-98-5p
